microRNA set: cysteine-type endopeptidase inhibitor activity
Species: Homo sapiens
Database: miEAA, miRPathDB GO Molecular function mature

microRNAs (1):
hsa-miR-34a-5p
